# abnormal juxtaglomerular apparatus morphology

Organism: Mus musculus (genes given as human orthologs)
Source: Harmonizome dataset MPO Gene-Phenotype Associations
Set type: phenotype
Association: gene-phenotype associations from phenotyping studies of knockout mice
Measurement: association by various assays depending on phenotype

any structural anomaly of the complex of modified smooth muscle cells consisting of juxtaglomerular cells, extraglomerular mesangium lacis cells, the macula densa of the distal convoluted tubule, and granular epithelial peripolar cells; these cells are found in the walls of afferent and efferent glomerular arterioles (Mammalian Phenotype Ontology, MP_0002829)

Genes (7):
AGT, AGTR1, BDKRB2, NR3C2, REN, UMOD, WT1

Link: http://www.informatics.jax.org/searches/Phat.cgi?id=MP:0002829
